# central element

Organism: Bos taurus
Source: Gene Ontology annotations
Aspect: cellular component
Evidence codes: IBA biological aspect of ancestor; IEA electronic annotation

A structural unit of the synaptonemal complex found between the lateral elements.

Genes annotated directly (4):
- TEX12 (testis expressed 12): is active in, IBA
- C10H14orf39 (chromosome 10 C14orf39 homolog): located in, IEA
- SYCE3 (synaptonemal complex central element protein 3): is active in, IBA | located in, IEA
- TEX11 (testis expressed 11): is active in, IBA | located in, IEA

Identifier: GO:0000801
Parent terms: is a cellular anatomical structure; part of synaptonemal complex
